Partial fusion of carpals
Homo sapiens, Human Phenotype Ontology gene annotations

Identifier: HP:0006207
Parent terms: is a Carpal synostosis

Genes with this phenotype in their diseases (1):
- FLNA (filamin A): frontometaphyseal dysplasia 1 (OMIM:305620)
